Colitis
Homo sapiens, miEAA, HMDD precursor

microRNAs (9):
- hsa-mir-142
- hsa-mir-146b
- hsa-mir-155
- hsa-mir-19a
- hsa-mir-200b
- hsa-mir-21
- hsa-mir-31
- hsa-mir-375
- hsa-mir-429
